Phenotype: inviable after spore germination, multiple cell divisions
Species: Schizosaccharomyces pombe
Database: PomBase single-locus phenotype annotations
Description: A phenotype in which a spore germinates to produce a cell that undergoes two or more rounds of cell division, and then dies.
Identifier: FYPO:0002430
Synonyms: inviable following spore germination, multiple cell divisions; inviable germinated spore, multiple cell divisions; lethal after spore germination, multiple cell divisions
Parent terms: is a inviable after spore germination
Child terms with annotated genes: inviable after spore germination, multiple cell divisions, normal morphology (16); inviable after spore germination, multiple cell divisions, abnormal morphology (207); inviable after spore germination, multiple cell divisions, unequal chromosome segregation (3); inviable after spore germination, multiple cell divisions, normal septum morphology (4); inviable after spore germination, multiple cell divisions, chromosome fragmentation upon segregation (1); inviable after spore germination, multiple cell divisions, binucleate septated cell (1); inviable after spore germination, multiple cell divisions, septated cell with condensed chromatin (1); inviable after spore germination, multiple cell divisions, with abnormal septation (1)

Genes whose perturbation gives this phenotype (31):
- adk1 (adenylate kinase Adk1): adk1delta (deletion, microscopy) PMID:8496185
- alp5 (chromatin-remodeling complex subunit Arp4): alp5-1134 (amino_acid_mutation, Not assayed or wild type, cell growth assay) PMID:15483052
- clr6 (class 1 histone deacetylase Clr6): clr6delta (deletion, cell growth assay) PMID:9755190
- cnx1 (calnexin Cnx1): cnx1delta (deletion, cell growth assay) PMID:7621821
- cwg2 (geranylgeranyltransferase type 1 beta subunit Cwg2): cwg2delta (deletion, microscopy) PMID:9781874
- epl1 (NuA4 histone acetyltransferase core complex-Piccolo HAT module linker protein Epl1): epl1-DCt (partial_amino_acid_deletion, Not assayed or wild type, cell growth assay) PMID:37550452
- git7 (co-chaperone Git7): git7delta (deletion, microscopy) PMID:12456004
- ksg1 (serine/threonine protein kinase Ksg1): ksg1delta (deletion, cell growth assay) PMID:10071224
- mcp60 (protein Mcp60): mcp60- (disruption, Knockdown, cell growth assay) PMID:8566770
- mip1 (WD repeat-containing protein): mip1delta (deletion, microscopy) PMID:10648609
- mra1 (18S rRNA pseudouridine methyltransferase Mra1): mra1delta (deletion, microscopy) PMID:9133664
- msp1 (dynamin family GTPase Msp1): msp1delta (deletion, cell growth assay) PMID:9790976
- mus81 (Holliday junction resolvase subunit Mus81): mus81delta (deletion, cell growth assay) PMID:18388861
- pac1 (double-strand-specific ribonuclease Pac1): pac1delta::ura4+ (disruption, Null, microscopy) PMID:1989884
- pct1 (RNA 5'-triphosphatase): pct1delta (deletion, microscopy) PMID:12455993
- ppa2 (serine/threonine protein phosphatase PP2A catalytic subunit Ppa2): ppa2-D70N (amino_acid_mutation, Not assayed or wild type, cell growth assay) PMID:22267499
- psy1 (plasma membrane SNARE Psy1): psy1delta (deletion, microscopy) PMID:11739793
- rad51 (RecA family recombinase RAD51): rad51delta (deletion, cell growth assay) PMID:41873186; rad51delta (deletion, cell growth assay) PMID:18388861
- rad52 (DNA recombination mediator Rad52 (previously Rad22)): rad52delta (deletion, cell growth assay) PMID:41873186; rad52delta (deletion, cell growth assay) PMID:18388861
- rad54 (DNA repair protein): rad54delta (deletion, cell growth assay) PMID:41873186; rad54delta (deletion, cell growth assay) PMID:18388861
- rct1 (RRM-containing cyclophilin Rct1): rct1delta (deletion, microscopy) PMID:17339332
- rfc2 (DNA replication factor C complex subunit Rfc2): rfc2delta (deletion, microscopy) PMID:9862966
- rfc3 (DNA replication factor C complex subunit Rfc3): rfc3delta (deletion, microscopy) PMID:10794172
- rpb1 (DNA-directed RNA polymerase II subunit Rpb1): rpb1-CTD-S2E(r5-r16) (amino_acid_mutation, Not assayed or wild type, microscopy) PMID:17502918
- rpb4 (DNA-directed RNA polymerase II subunit Rpb4): rpb4delta (deletion, microscopy) PMID:10523639
- sim4 (kinetochore protein sim4): sim4delta (deletion, cell growth assay) PMID:12719471
- spo14 (GDP/GTP exchange factor Spo14): spo14delta (deletion, microscopy) PMID:12631727
- taf51 (transcription initiation factor TFIID subunit taf73): taf51delta (deletion, cell growth assay) PMID:11279037
- tor2 (TORC1 serine/threonine protein kinase Tor2): tor2-AA (amino_acid_mutation, Not assayed or wild type, cell growth assay) PMID:34686329
- tra2 (phosphatidylinositol kinase-like protein Tra2): tra2-AA (amino_acid_mutation, Not assayed or wild type, cell growth assay) PMID:34686329
- tti1 (TTT co-chaperone complex, armadillo-type fold subunit Tti1): tti1delta (deletion, microscopy) PMID:27935167

Further genes annotated to more specific terms (222):
aco1, acr1, adf1, aim29, alg2, alp21, alp41, apc11, apc13, bot1, bpl1, brf1, bur6, cbc1, cbc2, cdc1, cdc123, cdc13, cdc17, cdc2, cdc24, cdc27, cdc37, cem1, cnd2,
cnp20, cul1, cul4, cut14, cwf15, cwf20, cwf7, cwp1, dbp2, dbp6, dcp1, dcp2, dfg10, dfp1, dip2, dld1, erg6, fyu1, gar1, gea1, gls1, gpi1, gpi12, gtr2, gup1,
hem15, hus5, ipa1, jmj3, kap104, kms2, lsm2, lsm3, mal2, mcb1, mcm3, mcm5, mcm7, mcs2, mcs6, mdm28, med14, mis16, mis18, mis19, mmi1, mse1, msl1, mtf1, mtr10,
mug135, mug174, myo2, mzt1, naa25, nak1, ncb2, ndc80, ned8, nip7, nob1, nop14, nop9, npl4, nse1, nse3, nse4, nuc2, nup107, nup120, nup186, nup211, nup44, nup85, nup97,
orb6, orc2, ost2, pat1, pbn1, pch1, pcm1, pdc101, pep3, pfh1, pgr1, phf2, plp2, pmh1, pno1, pop100, pot1, pps1, prh1, pro3, prp18, prp24, prp38, prp43, pst3,
psu1, pta1, rbx1, res1, rfc1, rfc4, rhb1, rmi1, rmp1, rpb11, rpf1, rpl2302, rpn11, rpo41, rpp21, rps1601, rps21, rrn10, rrp46, rsc9, rxt3, ryh1, scj1, sds22, sds3,
sec13, sec15, sec26, sec3, sec5, sfc1, sfc2, sfc9, sgp1, shk1, shq1, skb15, slx8, snf21, sog2, SPOM_SPAC3H5.11, SPOM_SPBC1A4.11C, spp1, spt5, srb4, srp2, srp21, ssl1, ssn6, stn1,
stt3, suc1, swf1, taf11, taf13, taf2, taf3, taf5, taf6, taf8, taf9, tbc1, teb1, tel2, ten1, tfb4, thi20, tho2, tif306, tif313, tim23, tmp1, top3, tpz1, trs23,
trs33, trs65, tsr1, tti2, uba3, uba5, ubc12, ucp3, ufd1, usp103, utp10, utp22, vma9, vps11, vps51, vps52, vps54, vrs2, wdr55, wdr74, yth1, zas1
